Disease: familial hemiplegic migraine 2
Species: Xenopus laevis
Database: Alliance of Genome Resources disease annotations
Description: A familial hemiplegic migraine that has material basis in heterozygous mutation in ATP1A2 on 1q23.2.
Identifier: DOID:0111182
Synonyms: Familial Hemiplegic Migraine, Type 2; FHM2; MHP2
Parent terms: is a familial hemiplegic migraine
Evidence codes: IEA electronic annotation

Associated genes (2):
- atp1a2.L (ATPase, Na+/K+ transporting, alpha 2 polypeptide L homeolog): implicated via orthology, IEA based on ATP1A2 (Hsa)
- atp1a2.S (ATPase, Na+/K+ transporting, alpha 2 polypeptide S homeolog): implicated via orthology, IEA based on ATP1A2 (Hsa)
